Organism: Homo sapiens
Source: Gene Ontology annotations
Aspect: biological process
Evidence codes: IBA biological aspect of ancestor; IDA direct assay; NAS non-traceable author statement; TAS traceable author statement

Genes annotated directly (4):
- IFIH1 (interferon induced with helicase C domain 1): involved in, TAS PMID:17079289
- RIGI (RNA sensor RIG-I): involved in, IDA PMID:17079289
- TLR3 (toll like receptor 3): involved in, NAS PMID:12054664
- ZCCHC3 (zinc finger CCHC-type containing 3): involved in, IDA PMID:30135424; IDA PMID:30193849; IBA

GO term: detection of virus
The series of events in which a stimulus from a virus is received and converted into a molecular signal.
Identifier: GO:0009597
Parent terms: is a response to virus
